phosphatidylinositol-3,5-bisphosphate 5-phosphatase activity
Saccharomyces cerevisiae S288C, Gene Ontology annotations

Catalysis of the reaction: a 1,2-diacyl-sn-glycero-3-phospho-(1D-myo-inositol-3,5-bisphosphate) + H2O = a 1,2-diacyl-sn-glycero-3-phospho-(1D-myo-inositol-3-phosphate) + phosphate.

Identifier: GO:0043813
Synonyms: phosphatidylinositol 3,5-bisphosphate 5-phosphatase activity
Parent terms: is a phosphatidylinositol phosphate 5-phosphatase activity; is a phosphatidylinositol-3,5-bisphosphate phosphatase activity
Aspect: molecular function
Evidence codes: IBA biological aspect of ancestor; IDA direct assay; IEA electronic annotation; NAS non-traceable author statement; RCA reviewed computational analysis

Genes annotated directly (5):
- FIG4 (phosphatidylinositol-3,5-bisphosphate 5-phosphatase): enables, IDA PMID:14528018; IEA; IBA; RCA (part of phosphatidylinositol phosphate biosynthetic process; occurs in cytosol; has input water; has input 1-phosphatidyl-1D-myo-inositol 3,5-bisphosphate; has output 1-phosphatidyl-1D-myo-inositol 3-phosphate)
- INP51 (phosphoinositide 5-phosphatase INP51): enables, IBA
- INP52 (phosphatidylinositol-3-/phosphoinositide 5-phosphatase INP52): enables, IDA PMID:10224048; IBA; RCA (part of phosphatidylinositol phosphate biosynthetic process; occurs in cytosol; has input water; has input 1-phosphatidyl-1D-myo-inositol 3,5-bisphosphate; has output 1-phosphatidyl-1D-myo-inositol 3-phosphate)
- INP53 (phosphatidylinositol-3-/phosphoinositide 5-phosphatase INP53): enables, IDA PMID:10224048; IBA; RCA (part of phosphatidylinositol phosphate biosynthetic process; occurs in cytosol; has input water; has input 1-phosphatidyl-1D-myo-inositol 3,5-bisphosphate; has output 1-phosphatidyl-1D-myo-inositol 3-phosphate)
- SAC1 (phosphatidylinositol-3-phosphatase SAC1): enables, RCA (part of phosphatidylinositol phosphate biosynthetic process; occurs in cytosol; has input water; has input 1-phosphatidyl-1D-myo-inositol 3,5-bisphosphate; has output 1-phosphatidyl-1D-myo-inositol 3-phosphate)

Complexes and other annotated entities (1):
- PAS complex: enables, NAS PMID:24323921
